Organism: Homo sapiens
Source: Enrichr library BioPlanet 2019
Set type: genes taking part in a curated pathway
Resource: https://tripod.nih.gov/bioplanet/

Genes (17):
BMX, ACIN1, CASP8, CASP7, STK24, BCAP31, SATB1, STK26, ROCK1, BIRC2, CLSPN, PRKCD, CASP6, CASP3, FNTA, PTK2, PRKCQ

Gene set: Apoptotic cleavage of cellular proteins
